heart hemorrhage
Mus musculus, Mouse Genome Informatics, Mammalian Phenotype annotations of single-gene genotypes

bleeding into the heart

Identifier: MP:0009698
Synonyms: cardiac bleeding; cardiac haemorrhage; cardiac hemorrhage; heart haemorrhage
Parent terms: is a internal hemorrhage
Child terms with annotated genes: hemopericardium (46)

Genes whose perturbation gives this phenotype (10):
- Carm1 (coactivator-associated arginine methyltransferase 1): Carm1<m9Bei>/Carm1<m9Bei> PMID:35736367
- F7 (coagulation factor VII): F7<tm1(tTA,tetO-F7)Edr>/F7<tm1(tTA,tetO-F7)Edr> PMID:16268461
- Ift140 (intraflagellar transport 140): Ift140<cauli>/Ift140<cauli> PMID:24009529
- Igf2r (insulin-like growth factor 2 receptor): Igf2r<tm1.1(IGF2R)Arte>/Igf2r<+> PMID:23468951
- Itga4 (integrin alpha 4): Itga4<tm1Hyn>/Itga4<tm1Hyn> PMID:7539359; Itga4<tm1Jty>/Itga4<tm1Jty> PMID:12021259
- Lmf1 (lipase maturation factor 1): Lmf1<cld>/Lmf1<cld> PMID:6857276
- Myh10 (myosin, heavy polypeptide 10, non-muscle): Myh10<ehc>/Myh10<ehc> PMID:29084269
- Tab1 (TGF-beta activated kinase 1/MAP3K7 binding protein 1): Tab1<tm1Geny>/Tab1<tm1Geny> PMID:12464436
- Tmsb4x (thymosin, beta 4, X chromosome): Tmsb4x<tm1Prri>/Tmsb4x<tm1Prri> PMID:22723298
- Wnk1 (WNK lysine deficient protein kinase 1): Wnk1<Gt(OST38262)Lex>/Wnk1<Gt(OST38262)Lex> PMID:19644017

Further genes annotated to more specific terms (44):
Tgfbr1, Hopx, Gab1, Lats2, Tgfbr2, F2r, Tdg, Braf, Fbn1, Actn4, Ccm2, Rtel1, Lpar4, Wasf2, Dsg2, Jup, T, Naca, Hacd2, Tcf21, Cpt2, Cyp11a1, Cbfb, l11Jus19, Adamts3,
Ankrd17, Flt4, Hand1, Runx1, Wt1, F2, Hspg2, Rheb, Cxadr, Mus81, Itgb8, Ssr2, Xiap, Pkp2, Commd9, Prmt7, Casp8, Pkd1, Heg1
